Sparc
Mus musculus, miEAA, miRTarBase mature

microRNAs (8):
mmu-miR-15a-5p, mmu-miR-24-3p, mmu-miR-29a-3p, mmu-miR-29b-3p, mmu-miR-29c-3p, mmu-miR-3102-3p, mmu-miR-425-5p, mmu-miR-5101
